plasma membrane phospholipid scrambling
Danio rerio, Gene Ontology annotations

The movement of a population of phospholipid molecules from one leaflet of the plasma membrane bilayer to the opposite leaflet, resulting in loss of lipid asymmetry and surface exposure of phosphatidylserine (PS) and phosphatidylethanolamine (PE).

Identifier: GO:0017121
Synonyms: PL scrambling
Parent terms: is a plasma membrane organization; is a phospholipid translocation
Child terms with annotated genes: calcium activated phospholipid scrambling (3); phosphatidylserine exposure on apoptotic cell surface (5)
Aspect: biological process
Evidence codes: IBA biological aspect of ancestor; IEA electronic annotation; ISS sequence or structural similarity

Genes annotated directly (1):
- serinc5 (serine incorporator 5): involved in, ISS

Genes annotated directly: involved in, IEA; IBA (5):
plscr3a, si:ch211-71m22.1, si:ch211-71m22.3, si:ch211-71m22.5, si:ch73-206p6.1

Genes annotated directly: involved in, IEA (7):
ano11 si:ch73-170d6.4 clptm1l si:dkey-62k3.6 tmem41b atg9b vmp1

Further genes annotated to more specific terms (8):
ano6, ano7, ano9b, xkr6a, xkr6b, xkr8.1, xkr8.2, xkr8.4
